Organism: Homo sapiens
Source: Harmonizome dataset TISSUES Text-mining Tissue Protein Expression Evidence Scores
Set type: tissue
Association: protein-tissue associations from automated text-mining of biomedical literature
Measurement: association by text-mining

Genes (74):
SIGMAR1, CASP3, OPN1MW2, SUCNR1, OPN1MW, POLR2G, OPTN, OPA1, POU4F3, RAB12, OPN5, RGR, MYOC, THY1, PSMB5, POU4F1, ACADM, DNTT, NFE2L2, NRN1, ANXA5, CASP9, BAX, OPN3, NUPR1,
NDP, AQP9, POU4F2, PCSK2, PARG, SNCG, DKK1, RBMS1, FDFT1, MAPT, SIRT1, HMOX1, ADCYAP1, CAPN2, C1S, CPE, FCGRT, INA, OPN4, CCN1, JUN, KEAP1, TFAM, DNASE1, MAPK3,
ATG5, SEMA3A, GCH1, PLAU, ATF4, SLC8A1, MAPK8, CFH, STX1A, CAMK2G, CALB1, AKT1, SYP, NRP1, NTF4, CASP8, PARP1, DDIT3, MKI67, AIFM1, MGP, MAP4, LCN2, MAP2

Gene list: retinal ganglion cell line
